t30-blood-rna_female_4w
Rattus norvegicus (genes given as human orthologs), Harmonizome dataset MoTrPAC Rat Endurance Exercise Training

rat tissue sample identified by [tissue]_[sex]_[age in weeks] (Molecular Transducers of Physical Activity Consortium)

Set type: tissue sample
Association: gene-tissue sample association by differential expression of gene across tissue samples
Measurement: gene expression by RNA-seq

High expression (9):
PGF, CYP39A1, BPHL, SPTBN2, CYP26B1, ENO2, SNIP1, AQP11, MBOAT7

Low expression (2):
CETN3 ZMIZ2
